Organism: Macaca mulatta
Source: Gene Ontology annotations
Aspect: biological process
Evidence codes: IBA biological aspect of ancestor; IEA electronic annotation

Genes annotated directly (3):
- MTRES1: involved in, IBA
- F7E0I2: involved in, IBA
- MTERF3: involved in, IBA

Genes annotated directly: involved in, IEA (4):
KAT8, METTL4, KANSL3, KANSL1

Further genes annotated to more specific terms (2):
TEFM, PRKAA1

GO term: regulation of mitochondrial transcription
Any process that modulates the frequency, rate or extent of transcription occurring in the mitochondrion.
Identifier: GO:1903108
Synonyms: regulation of transcription from mitochondrial promoter
Parent terms: is a regulation of DNA-templated transcription; is a regulation of mitochondrial gene expression
Regulates: regulates mitochondrial transcription
Child terms with annotated genes: positive regulation of mitochondrial transcription (2)
